Organism: Homo sapiens
Source: ChEA3 tissue library, circulatory
Content: genes co-expressed with the factor in samples of this tissue

Co-expressed genes (300):
CEP76 ATP6V0A2 DDX52 NOL9 FEM1A TTL FUT1 ACVR2B NUP43 ZNF121 CDKL1 ZSCAN5A DCP1A NEDD4L ZBTB8A CFAP251 GATAD2B METTL16 POLR2D RAB12 ATAD5 KCNJ14 DCLRE1C ZC3HAV1 ETV6
ST8SIA4 ZNF713 ZNF268 MARVELD3 ZNF738 ZC3HAV1L ABHD1 RSKR GEMIN6 CTD-2521M24.4 PHACTR1 C2orf68 GPR35 KLRK1 IBA57 TRIM72 EXOSC6 CADM1 MACC1 XPNPEP3 VPS53 CTC-479C5.12 RP5-1198O20.5 MTR BACH2
RIMS2 CEP43 CNR2 ZBTB8B RP4-701O16.5 YY1 SFI1 RO60 ZNF284 GAN ZBTB3 ITPRIPL1 PRRG3 ICA1 GPM6A CRPPA FANCD2 RAPGEF4 RRN3P3 DNMT3A EML6 RPS6KA6 ALG14 DFFB MEFV
RP11-503N18.5 ST8SIA1 SLC4A8 SLITRK5 RIC8B VDAC1P8 TAF8 RP11-231P20.2 AC010287.1 RNF149 RIN2 PLEKHA3 ZNF385C TGIF2 PAN3 SLC25A45 CA5A PAQR8 CYP1A2 FZD5 MLLT3 RC3H1 RNF157 PPP1R15B MARVELD2
CYP3A5 ME2 METTL2A KCNG4 GCNT3 CNNM2 CEACAM22P EFNA5 SENP5 DDX25 SKIDA1 SCYL3 TFAP4 PTAFR RP11-687F6.4 RP11-10O17.1 RP11-358L22.2 TMEM68 MYO15A SERPINB9 MTPAP MOBP RP11-111M22.2 RP11-286N22.8 BCL10
ORC2 GPR157 SLC4A1 MARCKSL1P2 SUDS3 ZNF835 ABL2 CNOT9 GABRG3 RIC3 LINC03042 LGI1 SLC30A7 GPR37L1 LARP4B EIF4E MDS2 KLLN FAM186A IZUMO1 ADD2 BMPR1B PCDHB1 MOGAT3 SOX11
CCNB3P1 SLC26A4 VMA21 SMU1 ZCCHC8 TAT SPATA17 MEMO1 BTN3A2 TMEM144 C1orf167 KLHL34 LDLRAD1 SLC15A1 LYPD5 FGF23 RP11-484L7.1 PIGM THRB GSDMA SCIN MTHFD2P1 AC000367.1 ONECUT3 RP11-617J18.1
CICP27 ZNF333 SLC36A2 FFAR2 ANKS4B ETFBKMT ADNP BCL11A KCNJ3 TMEM33 TCTN2 CHST5 GBP1P1 FAM124A PEAK3 ZNF286B EFCAB11 KB-1980E6.2 AP1M1 ANKS1B OLA1P2 ZNF114 SLX4IP KCNJ2 ZNF662
ZNF665 B3GAT2 MGA LCMT2 STAC2 PDZD7 SENP7 RP5-994D16.11 TMEM266 SUMO4 COG8 CEPT1 RP13-93L13.2 TTC19 LSM5 DCAF4L1 TTC22 CNDP1 ZNF99 RIPPLY3 ADNP2 PPIL6 H4C15 EYA3 CSF2RA
MARCHF6 ZNF273 PAQR7 LILRA5 LIN52 LRRC19 PDGFA FAM76A RASGRP4 HAUS2 MIX23 AC013474.4 ZNF462 ANKRD40 PLD5 ZYG11A ABHD18 BCL2L14 RP11-15G8.1 CACNA1A PER2 TRIM13 PLA2G4D GSTO2 RP11-111F16.2
NAA15 PGBD4 CHST12 UNGP1 MSR1 CELF5 WDR43 ZNF280B HOMER2 ZNG1C RP11-154D6.2 NOG ETNK1 C12orf60 TTYH1 AMER3 TINCR CA14 CHDH CNOT7 CNEP1R1 CTB-159G17.3 AICDA RP11-468E2.4 RASSF6
SNTB2 PHACTR3 HNF4A SLC24A4 RP11-791G16.2 ANKRD22 ADGRD2 BCORP1 DCD LRRC74B IGHVII-20-3 ZNF688 AC016712.1 RP11-382D8.5 CLEC3A AC002429.5 EIF5AP2 NUGGC LLNLF-187D8.1 ELAPOR1 RPSAP36 RP1-296G17.3 ZNG1E RP11-24B13.2 POLD3

Transcription factor: GMEB1 (glucocorticoid modulatory element binding protein 1)
